lipid hydroperoxide transport
Canis lupus familiaris, Gene Ontology annotations

The directed movement of a lipid hydroperoxide into, out of or within a cell, or between cells, by means of some agent such as a transporter or pore.

Identifier: GO:1901373
Parent terms: is a lipid transport
Aspect: biological process
Evidence codes: IEA electronic annotation

Genes annotated directly (2):
- UCP3 (uncoupling protein 3): involved in, IEA
- SCP2 (sterol carrier protein 2): involved in, IEA
